Cinnarizine
Homo sapiens, Enrichr library IDG Drug Targets 2022

Set type: protein targets of a drug or compound
Resource: https://drugcentral.org/

Genes (26):
ADRA1A ADRA1B ADRA1D ADRA2A ADRA2B ADRA2C CHRM1 CHRM3 CHRM4 CHRM5 DRD2 DRD3 HRH1 HRH4 HTR1A HTR2A HTR2B OPRM1 PGRMC1 SCN1A SCN2A SCN3A SIGMAR1 SLC6A2 SLC6A3
SLC6A4
